# ZNF221 (zinc finger protein 221)

Organism: Homo sapiens
Source: ChEA3 tissue library, retina
Content: genes co-expressed with the factor in samples of this tissue

Co-expressed genes (300):
ZNF490 ZNF284 ZNF611 ZNF66 ZNF585A ZNF527 ZNF8 CLPS LL22NC03-80A10.11 ZNF347 DNAH10 ZNF430 FAR2P4 TREML2 ZNF829 NUTM1 MTND4LP17 BMS1P12 OR5A1 CSPG4P12 RP11-163O19.10 MTND6P20 RP11-58H15.3 SPACA3 RP3-449O17.1
MTND1P14 ZNF226 MTND4P2 BPI RP11-98P2.1 PRR30 ZNF431 CTD-2554C21.2 ANKEF1 MCPH1 POTEA RP11-358N4.6 ZNF667 RP11-652G5.1 GOLGA6L2 CD300LD RP11-432M8.5 ZNF850 SCGB2A2 ZNF814 BPIFA4P MPIG6B RPL31P60 MTCO1P48 HMGB1P8
RP11-848G14.5 MTND2P33 COLEC10 ZNF283 CTB-23I7.1 VN2R3P CHIA SCRG1 RPS29P13 ZBTB25 AC005086.2 GOLGA6B MPL CCR4 UBASH3A RP11-466F5.6 RP11-536C10.13 EYA3 SSX2B MUC2 FAM120C AC114812.10 ZNF157 MTND2P40 KLRK1
GPX6 RP3-454G6.2 RP11-823P9.3 RP11-294C11.8 IQCF1 HNRNPA3P4 CTD-2132H18.5 MCM9 OR52W1 OR10K2 PRSS55 MEOX2 TARM1 ZNF546 ZNF101 CRLF3 RP11-583F2.1 CCDC144CP RP11-104C4.6 RP11-1023L17.2 ZAN MTND4P24 OR1E2 MYCBPAP ZNF286B
MTCO1P25 SERPINA9 SMG1P7 ANKRD30A CDKL5 COL6A4P1 GHRHR OR5I1 ZBTB8B ZNF70 OR1C1 ZNF99 ZNF562 HSD17B13 MUC5B RPL23AP82 AGBL1 TDRD1 SPMIP11 NPAP1P2 RP11-368M16.3 INPP5B KLK2 ZNF506 ZNF426
RP11-492D6.3 IZUMO2 PLEKHA5 RAB6C-AS1 ZNF441 GOLGA6L1 MTATP6P20 PRKXP1 ITGAL HTR3A ZNF396 IL36B NTRK3 APOA2 ZNF440 TPTE2 C1orf105 MC2R TMPRSS13 CYP4F30P AC004381.8 ZNF971P ZNF766 ZNF585B LOXHD1
ZNF568 KCTD19 GDPGP1 LINC02210 RP11-345F18.1 TRPC2 ZNF587 LPO TLX1 DCDC2C COL6A5 TRAPPC3L CYLC2 STPG4 CTSE CTC-543D15.1 ITK ARL17B IKZF3 SIGLEC11 DMBT1L1 CDHR4 CXXC1P1 REM1 GGT3P
ZBTB8A CCDC162P RP11-169D4.4 LRRC74BNL AC110926.4 LINC03042 HAP1 RP11-375N15.1 CCDC144BP OR6T1 AC092933.4 ALG13 FAM227A ODAPH EFCAB11 ARL17A SMYD4 RP11-797H7.1 AC079753.5 HLA-DPB2 HMGB1P32 RNF125 PRR27 PLA2G4D BCLAF3
IGHVII-30-43 CTD-2026D20.3 STRC SGSM1 CTCFL SPMIP8 LHFPL5 ZNF493 WNT9B KLK3 MRPS17P1 ZNF445 NIBAN3 CEP76 RASEF AC156455.2 G6PC1 POTEI ZNF81 HAMP MTND2P21 ZNF548 OR1L8 OR52E8 LYPD5
AC098614.3 FAM169BP TMEM105 SLC14A2 ASB4 APOC2 OLA1P2 NDUFAF5 MTCO1P28 SNX27 KRT26 PCDHB1 USP8 MTND4P23 CRTAM AC016696.1 AKAP4 RP11-382D8.5 TMEM78 AL354828.1 RP11-56B16.1 CTD-2613O8.1 MARK2P4 DNASE1L3 CRYBB2P1
RP11-60C6.3 OR4C5 HSP90AB7P RP11-88L20.1 IRAK1BP1 TAF8 DNAJC5B MTCO3P17 RP11-421K23.1 RP5-905H7.7 RPS6KA5 MTND5P19 ZNF385C ZNF345 C2orf92 BX004987.1 ELAPOR1 VPS13B CYP2A13 DENND2C AC005281.1 CD28 B4GALNT2 TNFRSF13C IL5RA
LAIR1 AC027612.6 RP11-16E18.1 KRT42P HRH4 LILRB5 USP41P CDC27P1 SLC36A3 GAGE1 ZNF891 SNX29P2 CCL5 MTND1P11 KLF8 NR1H4 ACSM5P1 SPATA17 GK5 MUCL3 HNRNPA1P73 GTSF1 AGXT CD180 TRIM66
